Benign Essential Blepharospasm
Homo sapiens, Rat Genome Database disease ontology annotations

Identifier: DOID:9002584
Synonyms: Essential Blepharospasm; Eyelid Twitching; Primary Blepharospasm; Spasm of Eyelids
Parent terms: is a blepharospasm
Evidence codes: EXP inferred from experiment; IAGP association of genotype and phenotype

Genes annotated directly (1):
- DRD5 (dopamine receptor D5): EXP from CTD | susceptibility, IAGP from OMIM
